Organism: Homo sapiens
Source: ChEA3 tissue library, pancreas
Content: genes co-expressed with the factor in samples of this tissue

Co-expressed genes (300):
ATP6V1B1, GREP1, IRX5, CALML5, GML, ZNHIT1P1, SAA4, FNDC10, NCCRP1, LGALS7B, OBP2A, CMYA5, PI3, BBOX1, CLDN8, CELSR1, KRT6B, RHOV, ATP13A5, CEBPB, TMEM213, PANX2, TP73, FAT2, SLPI,
CAPNS2, TRIM29, WNT3A, ALDH3B2, ZNF750, NOTCH1, LYPD3, SLC7A5, PLEKHF1, LRRC26, PTPRU, SAA2, CTD-2135J3.4, PKP1, HES2, RUNX3, GAPDHP54, CARD9, LA16C-2F2.5, RXRA, AMTN, RP11-555K2.2, CPS1, MARK2P11, THSD4,
RP11-49I11.3, SLC1A5, RP11-555K2.1, AGRN, EPPK1, KCNJ18, SAGE1, IGHVII-44-2, RP4-761I2.5, TTLL12, JAG2, CBX4, ESPN, MED15P8, MICALL1, SNRPGP13, PPDPFL, SKI, SERPINB3, GPR153, SAA2-SAA4, FASN, RASSF10, CALML3, PALM,
GJD3, TP63, GAS1, ST3GAL4, CARS1P2, PLOD1, HLA-U, ISL2, INHBB, PEX10, ATAD3A, KCTD15, KRT17, IGHV7-40, FDXR, CTB-47B8.5, LAMA5, TFAP2A, AC009477.7, CTU1, SLC75A1, SAMD1, PRRX2, EFNA3, BCL7C,
FOXC1, MOCOS, COL16A1, NDE1, CPTP, ICAM5, ERF, HR, ANKRD9, BCAN, EEFSEC, NOD2, LYNX1, KIF7, LTBR, F12, ENTREP3, FAM89B, QRSL1P1, MMP17, C22orf23, SUSD2, SDF4, FBXL19, CTC-435M10.3,
PRR7, REEP4, NUBP2, P3H4, PLEKHG4, RCCD1, TSPAN9, ARHGEF4, RP11-666A20.3, HSD17B1P1, NRARP, GPC1, CNOT12, H6PD, COMT, CDC25B, CALML6, SIX5, YAP1, TRAP1, CCDC102A, IGHVIV-44-1, ANKRD13B, SLC6A9, KRT39,
AGTRAP, ADGRB2, GNB1L, AKAP8P1, PAQR4, SAPCD2, NOTCH3, SIX1, HAGHL, FGF21, MMP2, MEPCE, KLHDC7B, HES4, CASTOR1, TBL3, KIAA2013, ZNF768, RP1-130H16.18, SP6, TOP1MT, KLK14, PPP1R35, POLD2P1, ZMYND19,
LTB4R2, ALDOA, YDJC, B3GALT6, MLF2, STPG3, ENDOG, GPR141, PIGQ, MAZ, TCEA2, RNF207, NLRX1, LTBP4, MEAK7, TCOF1, SH3BP1, SH3BP2, MAP2K2, ALDH4A1, CBARP, DFFA, RP11-552F3.12, DNAAF5, RP11-666O2.5,
TMEM250, UCN, CCDC106, HSPBP1, SYNGR1, ARHGEF10L, ZNF469, LIMK1, SERPINB13, PRR25, S100A7, ZC3H18, TUFM, IRX4, RP11-958N24.2, ARL4C, DND1P1, CD82, SPTBN2, ACTMAP, EPOP, ADCY3, RP11-457P14.6, ALDH16A1, TYRL,
MRPL4, POLD1, RP11-666O2.4, PEX14, SLC2A4RG, SPATC1, INTS1, AVPI1, KRT12, SPNS1, TMUB1, FKBP10, RP11-754I20.1, DGKZP1, APOBEC3C, HFE, TAFA5, SHMT1P1, TPRA1, ZNF598, DDX11, EYA2, QRFPR, SLCO1C1, RP11-167P22.5,
ERFE, BAHCC1, TMEM143, ZNF696, LHX1, MIA, KIF22, INTS11, EN1, MYC, OBSCN, ZNF837, RUVBL2, TBC1D10B, RARRES1, DVL1, ZNF574, PLXNA1, ARHGEF19, FAM110A, MVB12A, EMP2, RPUSD1, PDF, WRAP73,
RP11-5A19.5, UCK2, NOXO1, VTI1BP4, PLK5, C22orf15, ASB9P1, PPP1R14B, PPP1R26, KLHL17, CERCAM, MTA1, FLYWCH1, RP11-374M1.11, TLR6, USP21, ZNF865, RP11-495P10.9, TNRC18, FBRS, IL27RA, SREBF1, CAD, ECI1, SLC25A1

Transcription factor: IRX3 (iroquois homeobox 3)
